Achatina achatina: curated Gene Ontology annotations
Source: UniProt-GOA
Evidence codes: EXP inferred from experiment

extracellular region (cellular component, GO:0005576)
- crasp (Cysteine-rich atrial secretory protein): located in, EXP PMID:26444993
